Organism: Mus musculus
Source: CellMarker 2.0
Tissue: Retina
Condition: normal

Marker genes (25):
- Lrat (lecithin-retinol acyltransferase (phosphatidylcholine-retinol-O-acyltransferase)): single-cell sequencing (PMID 30018341)
- Fn3krp (fructosamine 3 kinase related protein): single-cell sequencing (PMID 30018341)
- Amhr2 (anti-Mullerian hormone type 2 receptor): single-cell sequencing (PMID 30018341)
- Chrm1 (cholinergic receptor, muscarinic 1, CNS): single-cell sequencing (PMID 30018341)
- Gad2 (glutamic acid decarboxylase 2): single-cell sequencing (PMID 30018341)
- Pcdha12 (protocadherin alpha 12): single-cell sequencing (PMID 30018341)
- Dytn (dystrotelin): single-cell sequencing (PMID 30018341)
- Kcng2 (potassium voltage-gated channel, subfamily G, member 2): single-cell sequencing (PMID 30018341)
- Col5a1 (collagen, type V, alpha 1): single-cell sequencing (PMID 30018341)
- Doc2b (double C2, beta): single-cell sequencing (PMID 30018341)
- Arhgap28 (Rho GTPase activating protein 28): single-cell sequencing (PMID 30018341)
- Kcnip2 (Kv channel-interacting protein 2): single-cell sequencing (PMID 30018341)
- Crisp1 (cysteine-rich secretory protein 1): single-cell sequencing (PMID 30018341)
- Rph3al (rabphilin 3A-like (without C2 domains)): single-cell sequencing (PMID 30018341)
- Sln (sarcolipin): single-cell sequencing (PMID 30018341)
- Chst2 (carbohydrate sulfotransferase 2): single-cell sequencing (PMID 30018341)
- Lama3 (laminin, alpha 3): single-cell sequencing (PMID 30018341)
- Ppl (periplakin): single-cell sequencing (PMID 30018341)
- Crh (corticotropin releasing hormone): single-cell sequencing (PMID 30018341)
- Spem1 (spermatid maturation 1): single-cell sequencing (PMID 30018341)
- Ccdc13 (coiled-coil domain containing 13): single-cell sequencing (PMID 30018341)
- Tmem200c (transmembrane protein 200C): single-cell sequencing (PMID 30018341)
- Baz1a (bromodomain adjacent to zinc finger domain 1A): single-cell sequencing (PMID 30018341)
- Tnc (tenascin C): single-cell sequencing (PMID 30018341)
- Bace2 (beta-site APP-cleaving enzyme 2): single-cell sequencing (PMID 30018341)

Cell type: Rheaume et al.Nat Commun.39, Retina
Cell Ontology: CL:0000740
Papers: Single cell transcriptome profiling of retinal ganglion cells identifies cellular subtypes. Nature communications 2018 (PMID 30018341)
